Organism: Macaca mulatta
Source: Gene Ontology annotations
Aspect: molecular function
Evidence codes: IBA biological aspect of ancestor

Genes annotated directly (1):
- CHDH: enables, IBA

GO term: choline dehydrogenase activity
Catalysis of the reaction: A + choline = AH(2) + betaine aldehyde.
Identifier: GO:0008812
Parent terms: is a oxidoreductase activity, acting on CH-OH group of donors
